Structure: rhabdomere R2
Species: Drosophila melanogaster
Database: Alliance of Genome Resources curated wild-type expression
Description: Any rhabdomere (FBbt:00004212) that is part of some photoreceptor cell R2 (FBbt:00004215).
Identifier: FBbt:00004216
Parent terms: is a rhabdomere of eye photoreceptor cell; part of photoreceptor cell R2

Genes expressed here (2):
- fra (frazzled): (pupal stage P7, immunohistochemistry) PMID:22794263
- crb (crumbs): (pharate adult stage, immunohistochemistry) PMID:14724125
